# AOB, internal plexiform layer

Organism: Mus musculus
Source: Enrichr library Allen Brain Atlas
Set type: genes expressed above or below the brain average in a brain structure
Resource: http://www.brain-map.org/

Up-regulated or higher (301):
Capn6 Abt1 Syt10 Ift74 Klhl31 Radil Efcab5 Trem1 Gngt1 Or10v1 Cimap1c Thada Tm7sf3 Entpd8 Pigl Clca2 Sntg2 Fam184a Sall1 Serinc5 Fcrla Otx1 Cep170 Ptger2 Gramd2a
Pou3f4 Tnpo1 Lama3 Ift27 Inhba Mettl27 Pusl1 Acsf3 Adra1a Mapkbp1 Vipr2 Itga1 Htr7 Bmp10 Ankrd1 Abcd3 Lcn6 Ntn3 Klk9 Nup205 Scaf11 Epo Kdelr2 CXORF66 Gata1
Csdc2 Polr2c Ybey Abcb11 Art1 Lgr6 Ugt2a1 Il1a Lonrf3 Ppm1j Trpm1 Eya3 Gpr149 Crb1 Slc12a9 Alox15 Pcdha9 Tlr1 Dcx E2f5 Pbx3 Lmln Syvn1 Nfatc3 Efna4
Tab1 Pkp1 Capn10 Npffr2 Tgm6 Pglyrp3 Snapc5 Snapc2 Uxt Tnfrsf8 Arid1a Lrp5 Trem2 Prokr2 Yes1 Agbl3 ZNF799 Cemip2 Bpifb6 Dock5 Nphp1 Vsig2 Alx4 Sarnp C1ORF52
Pcdha10 Zfp202 C15ORF39 Lrch2 Mael Chmp6 Ankfn1 Rrm2b Il1b Rnasel Tnf Inppl1 ZNF274 C11ORF96 Gpsm1 Ahrr Pkhd1l1 Pcdhb5 Pgap1 Qrfp Atad2 Foxn4 C1qtnf6 Spag11b Prim1
C1ORF185 Cpsf4 Prpsap1 C10ORF2 Trim24 Rapsn Tmprss15 Srd5a1 Xrcc3 Camsap3 Wdfy1 Pax6 Slc16a5 Rgr Ube2e3 Nup107 Chrna10 Clvs1 Sox9 Smyd1 Smarca4 Kcnk5 Kcnb2 Mcub Zfp82
Snai3 Pcdha4 Abcc9 Rapgef6 Cyp8b1 Pcdha6 Sec61b Rusc1 Tmem39b Chic2 Cpa6 Kank1 Igsf3 Ms4a13 Plin1 CXORF23 Arx Ciao2a Ydjc Fgfrl1 Nubpl Tph1 Sox4 Eomes Crx
Rbm44 Trip13 Ubd Ano6 Gng4 Sertad4 Phf6 Adamts5 Gnrh1 Ctbp2 Rac2 Cdhr1 Nmb S100g Colec10 Ctbs Tlr2 Tmpo Cyp20a1 Lrfn3 Ghdc Rab31 Aldob Cpa4 Paox
Stxbp3 Wiz Slco4c1 Kdm6a ZNF205 Ankrd23 Zfp516 Upf3b Rasa2 Pitpnm3 Phf2 Cacng4 Rps6ka5 Sp8 Ccdc88a VN1R4 Il20rb Gnai3 Figla Pcdhga9 Ncapg2 Bard1 H1f3 Rassf8 Il6
Adamts19 Myocd Dclre1c Rps27l Gabrr1 Prpf4b ZNF595 Scgn Ccdc57 Gpr141 Prdm1 Plekha2 Bpifa2 Gatc Uhrf2 Arhgef16 Mtap Ppfibp1 Dmrta1 Itga6 Ctnna3 Asb7 Acvr2b Apc Top2b
Il1rn Pcdhga10 Grip2 Panx1 Kif26a Selp Ptprh Bend7 Cpa5 Dpp4 Lrp2 Chsy1 Ipo13 Fancl Sack1b Mbd4 Bpi Lgr5 C9ORF171 Cdh4 Fgf4 Ehf Kank3 Slc22a14 Med11
Cd300ld Zbtb41 Cr2 Dll1 Tshz1 Gucy2f Tfpi2 Gprc5b Marveld2 Pdlim5 Bbs1 Smarcad1 Mycbp Hoxa10 Agbl2 Pnma5 Myo1g Gpr61 Metap1d Gpr19 Slc12a1 Bub1b Macrod2 Cacng5 Btnl2
C2ORF73

Down-regulated or lower (300):
A1bg, Abhd14b, Abhd15, Acot13, Acsl1, ACSM2A, Acsm3, Adam23, Adamts2, Adamts3, Adgrl2, Adpgk, Agrn, Agrp, Aire, Ak8, Akr7a5, Alas1, Aldh1l1, Anapc4, Ankmy2, Ankrd24, Ankrd33, Anxa9, Apip,
Arl6ip4, Arl6ip5, Armc9, Arr3, Aspg, Tat, Atg4b, Atl3, Atp13a4, Atp4a, Atp5if1, Atp5mc3, Atp5po, B4galt3, Bcl2l2, Bloc1s1, Bmp15, Btd, C21ORF59, C4ORF50, Cabp7, Cacna2d3, Cacnb2, Carmil3, Ccdc136,
Ccdc137, Cct8, Cd1d1, Cd83, Chrna4, Ciao1, Clic6, Cmtm4, Cnr1, Col15a1, Commd5, Coq7, Cox7a2l, Cox7b, Cpeb2, Crat, Creb3l1, Creb3l3, Crlf2, Ctps1, Ctsb, Cyp26a1, Cyp26b1, Dbnl, Dctn2,
Dgcr2, Dgkq, Dnaja2, Dnajb12, Dscam, Dync1li1, E2f1, E2f6, Ears2, Ecel1, Eef2, Efemp2, Eif4a3, Elmod1, Eml2, Emx1, Endod1, Enpp5, Entpd3, Entpd6, Entrep1, Ephb2, Ephb4, Erp44, Etfa,
Ets1, Exosc4, F3, Fam149a, Fam20b, Fbln1, Fgl1, fh, Fkbp3, Flt3, Foxb1, Foxl1, Fzr1, Gas1, Gas6, Gast, Ggn, Ghitm, Glra2, Glrb, Gnas, Gng3, Gnpat, Gpr108, Gpr137,
Gps1, Grin3a, Gtf3c2, Hapln4, Hax1, Hcn2, Hcrtr1, Hdac8, Hectd2, Hgsnat, Hmx3, Hoxd9, Hspb7, Hspb8, Htr1b, Htr2c, Il33, Insl5, Iqsec1, Isca1, Kank4, Kcnab1, Kcnj16, KIAA0020, KIAA1244,
Kif22, Klc2, Klf7, Lamtor2, Ldlr, Limk1, LOC100130301, Lynx1, Magee1, Magel2, Map2k4, Mark4, Mblac2, Mcrip2, Mdh2, Megf9, Mfsd6, Mif, Mki67, Mlana, Morc1, Mpnd, Mrpl35, Mrps35, Mtmr10,
Mul1, Mus81, Myo1c, Nap1l2, Ndn, Ndufa6, Ndufb5, Ndufs8, Ndufv2, Nectin2, Nefh, Nefl, Nexn, Nfkbie, Nit2, Nmrk2, Myc, Nop53, Notch4, Nr3c1, Nsf, Ntrk1, Nus1, Omg, Orc3,
Padi6, Pafah1b1, Pak3, Pcbd2, Pdcl3, Pdlim2, Pgm2l1, Pir, Plaat3, Plin5, Pllp, Pnpo, Polr2m, Ppa1, Ppp1r3a, Prr5, Ptchd3, Pvalb, Rab27b, Rabac1, Rabl2, Rap1gap, Rassf6, Rbms3, Rchy1,
Reep5, Rela, Resp18, Ripply3, Rnase12, Rnf115, Rpl24, Rpl26, Rpp40, Rps21, Rps24, Rps28, Scnn1g, Sdhd, Sdk1, Sema7a, Septin10, Serping1, Sfn, Sirt3, Slbp, Slc24a2, Slc25a11, Slc27a2, Slc29a1,
Slc35b2, Slc39a14, Slc4a2, Smarca2, Smpdl3b, Sncg, Sntn, Specc1, Spint1, Sst, St8sia4, Stmn3, Stmn4, Sulf1, Syngr3, Syt13, Syt2, Syt3, Taf13, Tbc1d7, Tbcb, Telo2, Tfcp2, Tm2d3, Tmed4,
Tmem219, Tmprss4, Tnfrsf12a, Tppp3, Trabd, Trim28, Trim3, Tsc22d4, Tyrp1, Ube2v1, Uchl1, Uchl5, Vdac3, Vps28, Washc1, Wnt2b, Ywhah, Ywhaq, Ywhaz, Zfp521, Zfyve19, ZNF665, Znrf4, Zscan22, Zswim1
